microRNA set: male courtship behavior (GO:0008049)
Species: Mus musculus
Database: miEAA, GO Annotations indirect mature

microRNAs (1):
- mmu-miR-503-5p
